Organism: Mus musculus
Source: MouseCyc, ConsensusPathDB

Genes (1):
Cmah

Pathway: CMP-N-glycoloylneuraminate biosynthesis
